Organism: Homo sapiens
Source: Gene Ontology annotations
Aspect: biological process
Evidence codes: IEA electronic annotation; ISS sequence or structural similarity

Genes annotated directly (3):
- CACNA1B (calcium voltage-gated channel subunit alpha1 B): involved in, ISS (occurs in hippocampal neuron)
- SYT1 (synaptotagmin 1): involved in, ISS; IEA
- PPP3CA (protein phosphatase 3 catalytic subunit alpha): acts upstream of or within, ISS (occurs in hippocampal neuron)

GO term: positive regulation of calcium ion-dependent exocytosis of neurotransmitter
Any process that activates or increases the frequency, rate or extent of calcium ion-dependent exocytosis of neurotransmitter.
Identifier: GO:1903235
Synonyms: up regulation of calcium ion-dependent exocytosis of neurotransmitter; up-regulation of calcium ion-dependent exocytosis of neurotransmitter; upregulation of calcium ion-dependent exocytosis of neurotransmitter
Parent terms: is a positive regulation of calcium ion-dependent exocytosis; is a regulation of calcium ion-dependent exocytosis of neurotransmitter; is a positive regulation of synaptic vesicle exocytosis
Regulates: positively regulates calcium ion-regulated exocytosis of neurotransmitter
